Disease: Sleep Paralysis
Species: Homo sapiens
Database: DisGeNET, all sources
UMLS: C0456511
Class: Disease or Syndrome

Score below 0.1, mostly text-mined (11):
HLA-DQB1, REM1, COMT, GNAO1, HCRT, HLA-DQA1, HLA-DQB2, HLA-DRB1, HTR2A, PER2, RBM45
